Gene set: interanterodorsal nucleus
Species: Mus musculus (genes given as human orthologs)
Database: Harmonizome dataset Allen Brain Atlas Adult Mouse Brain Tissue Gene Expression Profiles
Set type: tissue
Association: gene-tissue associations by differential expression of gene across tissues
Measurement: gene expression by in situ hybridization

High expression (809):
MCUB, TLK2, TP53I13, CHST10, MAPK8, FLNB, EPB41L4B, CRB1, ADGRD1, MAP3K8, COL12A1, JADE3, THSD7B, ARHGEF5, NECAB1, EPHA1, ZBTB1, UNC80, TEX10, SUB1, P2RY1, EPGN, TOX, ATOSB, DDAH1,
RAB3C, RFLNB, PMVK, PHKA2, SYN2, DIXDC1, PIWIL4, FANCI, TLN2, OPRM1, ZWILCH, SHC1, L1CAM, INPP4B, CDAN1, POR, C4orf50, OXR1, AGFG1, TSPAN4, GBX2, TMEM107, SLCO1A2, HUS1B, DMXL1,
KCNS2, DYNC2I1, MICAL3, HRH3, STOML3, C2orf81, CNTN4, PYY, HENMT1, KPNA2, ZAP70, ENDOU, IGFBP5, SUCO, TMEM150A, EXOC1, OR51I2, ATR, TSKU, ILK, CFAP70, TOX3, PIK3C3, SLC17A6, FAM20A,
ID4, CEP152, AP2A2, BRD7, MAN2B2, STARD6, IZUMO3, CACNA1G, GRIN2D, CTNNBIP1, MON1B, FHOD3, TMEM236, SNX31, PRKCH, HSPBAP1, GPR153, SEMA4D, ERO1B, NDST1, VWC2, HVCN1, REST, NPB, RASL11A,
HJV, MAOB, MARCHF5, ANKRD6, STARD10, PTP4A3, NEK1, PLCE1, ZFR2, DNHD1, EVA1B, RCSD1, BMERB1, CREG1, SNTB1, SNCA, ADGRA1, ZMYM6, SHOX2, PALM2AKAP2, GPC1, CNTNAP3, GSTM2, CHRNA9, CYB561D1,
RNFT1, ATP11A, CCDC136, POU5F2, KIF9, GPR4, ATP10A, PAPPA2, TIMP3, ZMAT4, GPR179, SCAI, GRK1, ZMYND19, TTC5, GSTM3, CACNA1B, GSS, EPB41L4A, RBFOX1, COL25A1, PIK3CB, DNAI1, MRGBP, FAM151B,
SPA17, MRPS28, TRAIP, WDR4, ZNF579, CCDC134, RETREG1, TRPM6, MAP3K9, TMEM150C, ZFX, TUBGCP5, DKK2, TTC14, UQCC2, SLC23A2, FAM131B, ZYG11A, C17orf75, ZDHHC17, TDRD7, SLC1A5, OR4K5, TNFSF8, LRTM2,
CLASP2, WDFY4, TRPV2, NTNG1, TTC29, ITSN1, EPS8L2, PAXX, ADAMTS16, ZFHX3, GRID2IP, CFAP161, PTPN3, C16orf96, GTF2IRD1, HSD17B14, RREB1, TBK1, GPAT2, PTPN4, STX3, ABCC5, C1orf54, MYO5C, WDR64,
HOATZ, CCDC57, SGIP1, VWA3B, CCR10, FZR1, DPYD, LILRB4, ITM2B, C1QTNF7, GLI2, LTN1, ANKRD2, IDH2, AP2M1, IRX4, MEIG1, CD72, MUSK, KCNJ12, IL15RA, PCDHA7, MVD, PAK1IP1, TSHR,
CYLD, DNALI1, PDIA5, CPSF1, HOOK1, LOC100652824, POLK, CFAP95, CPNE7, NT5DC3, CFAP43, UMODL1, CFAP126, METTL8, C4orf36, SMAD2, MGA, ANAPC7, FABP6, DZIP3, PROX1, PDP1, OXSR1, MYNN, AKR7A2,
INPP5A, PRKG2, IRAG1, CTNNB1, SNX29, PLK4, SNAPC3, C1QTNF2, ZC3H12C, PRKCD, BLOC1S1, MAOA, FLT3LG, MGAT5B, SLC29A2, NELL2, DYNC1LI1, CLYBL, ACSM2A, GRM2, NEMP1, EML1, PGK2, SNX33, GLB1L2,
MIF4GD, TAS2R46, PAMR1, GCKR, IFNB1, SRPX2, ENTPD5, ZNF804A, MORN4, POLA1, MIA, SLC1A2, AXIN2, TCF7L2, TAF1, TBCK, SERPINI2, LOC100506944, NXPH1, KCNMB1, GBX1, TEKT1, FBXO42, CCL25, SYT7,
LOC102288414, CEP55, PPP1R3D, GCAT, CCDC18, MIMS2, ZFP57, PGLYRP3, FRAS1, CXorf66, PRELID1, NUP214, FZD7, TEKTL1, GALR1, GABRA3, UFL1, TSG101, CRLS1, TMOD3, CLK2, TMEM131, PCDHA3, ACSL3, BAZ2A,
CEP112, THADA, SLC2A2, MAP6, CENPI, NEK7, KCNC2, CD300LG, PCDHA11, PCSK2, GRM1, DENND1A, ZNF706, SLITRK6, DCLRE1C, SPAG8, NXPE4, TAP1, PHLPP1, MTHFS, TMEM8B, TNFRSF10A, PROM2, CACNB2, AKR1E2,
EIF1AY, MAPT, INSRR, CNMD, CALHM5, SLC7A8, ZNF658, FZD10, RIMS3, AVPI1, CACNG4, IFT43, DPYSL5, GABRB2, ZNF665, STUM, CLMN, CR1L, TXNRD3, MYD88, SLC24A1, SPTBN1, APIP, SCAND1, AKAP13,
ZNF565, OR4D5, CYB5B, ZNF423, SLC2A13, RNF38, RIMS1, STAG1, SLC13A5, SAMD5, SRPK2, MESP1, CDKL1, ARMC3, ARVCF, ADGRL3, FRYL, SUV39H2, ADRA2B, GPX1, TPH1, NRN1, RSBN1L, SH2D6, CA9,
RGS11, GRB14, PPARGC1A, TM4SF20, CERS4, KLKB1, RBM6, FAAP100, DNAH10, ACTL9, TCOF1, CD3D, CNOT11, SPTLC2, DPP7, CDNF, BMAL1, CLEC6A, RCN1, ALG6, TRIM40, DNAAF3, BCORL1, DSG2, SH3BP4,
TIMP2, LARGE2, SENP6, MUC15, ZSWIM5, CREBBP, KCNA4, SFXN1, CRACR2A, TFDP1, ECT2, CSF1, CRYBG1, SLC17A8, SFXN2, SYNPO2L, FABP3, YBEY, CDHR4, MICOS13, CABCOCO1, ARID5B, WRAP73, LTBP1, DOP1A,
TULP3, PPP4R4, METTL27, ANKUB1, LEF1, PCDHA13, NUDT2, RAD50, EIF4E2, MAK, UTP14C, SLC29A1, PCDHGB7, SNX24, RIPOR2, CD93, ZBBX, ENOX1, IFNE, TGFB1, LDHD, HP, NFATC1, ESYT2, ATG4A,
ODF1, RAD9B, MC3R, ANKRD52, PANK1, C1QB, CYYR1, FAM185A, SHISAL1, RTL6, MDH1B, UBA2, KCNK4, TLCD2, FAM53C, LRRC46, GPATCH8, KCNK16, TOGARAM2, A4GALT, ATF5, GPR151, GLB1L3, AMOTL1, CHRNA4,
MRRF, ERCC4, HDX, ADAM29, CDK5RAP3, SYP, MTHFR, TM4SF1, BANK1, REG4, OMP, MBD2, OSBPL5, SIK3, UBAP2, DCTN1, ATAD5, SUMO3, ANKRD39, UPF3B, XRRA1, MGAM, ACOT13, FUT7, UNC45A,
CLIP1, NAA35, CIB4, B4GALT3, SPO11, TRPS1, AGGF1, PROKR1, KCNIP4, BRMS1L, PIDD1, REPS2, PIGW, CYTH2, GJD3, ATRIP, SEPTIN10, MARCO, RCC2, CYP2E1, GPR12, CASD1, TRPV4, GRK3, TEX9,
FLOT1, KCTD10, NTRK1, SRRM4, ETNPPL, PLOD2, SHISA9, CALB1, KLF6, GABRA4, CNN2, TFR2, EHMT2, NUP85, DENND1B, FAM167B, RUFY2, TMEM132A, RIOX2, JUP, PRKCG, IGFBP7, TOB1, PLEKHG1, C10orf53,
AGL, SCARF1, GDPD2, GRIK4, CLTC, ZNF580, ELL3, TMEM164, MB21D2, MOSPD2, NSMF, SAYSD1, NANOS1, CHKA, EMC2, CHD8, TRAPPC14, C16orf46, CD55, STXBP6, RALGAPA1, ABCA12, ETS1, OSBPL3, MYBL1,
LRRTM1, SH3D19, COX19, DNAH9, SMG1, PSMA5, IRS2, SPINK1, ZFAND6, CLCA4, KDM6A, KLHDC7A, MICAL2, GALK2, SLC4A3, PPP2R5D, RDH16, EML3, CRMP1, MSTO1, SMAD1, ENKUR, SNUPN, FAM89A, PEX11A,
FAR2, AFAP1, KHDRBS2, ALPK1, ZNF428, DTL, USF2, CFAP157, MBIP, ARL3, IBSP, RIMS2, WDR45, XYLT2, CTNND1, GPX5, CES4A, MYO1B, PTBP1, GRM7, AKNA, PCDHA4, RAC3, CAPN5, RARRES2,
CFP, NUP210, CACNA1C, RORB, ZNF827, RINT1, QPCTL, PCDHA10, ADAMTS17, NSF, OSGEPL1, CWH43, SFR1, RAC2, MIER1, CAPN10, DALRD3, CALB2, F11R, SEMA6B, CHRNG, SLITRK3, PARD6B, TNNT1, RORA,
SDC2, FAH, LIMK1, GRM4, CDK18, TOM1, FGF23, PPP1R9B, TRIM8, VANGL1, POSTN, POLR2A, OR1D2, ODAD2, WDR33, ZDHHC22, RNASEK, FERMT3, NRIP3, NANOS3, RAB37, SMIM5, ADAMTSL2, PARN, PDE4B,
MSL1, LRFN2, CFDP1, RBM45, ABHD13, DNAH2, CRYL1, PAK1, RASD2, ANKRD34C, MITF, CYREN, WRNIP1, CERT1, CFAP52, NIN, MCF2, AKAP14, NOTCH4, PTPN14, NEDD8, SCN3A, RUNX1, ELF1, GPALPP1,
PCDHGB6, ST14, ATXN7L1, SERPINF2, PDCD1, CLDN14, CIB2, PPARD, DNAJC6, KRIT1, AK7, FAP, PQBP1, ENPP5, OR6N1, HES3, DDX18, CRAMP1, RDH11, NID2, SLC6A7, ATF1, WDR38, SYF2, TAS2R4,
CALML4, SNX7, TGDS, DLGAP4, GLT6D1, FIGN, NDFIP1, DNAI2, LOC100505767, ABHD12B, CBX4, TTC27, CFAP77, IFNA4, NT5E, RAPH1, REG3G, SUFU, HTR2C, OR13A1, FGF7, ZNF462, FAM216B, MADD, BRMS1,
FEZ2, RGS16, NKAPD1, GGNBP2, ACBD3, SYT9, DUT, DAZ2, DNAH12, SOX2, ZNF804B, VEGFD, RNF180, CEBPA, PKD1L2, CDKL5, DYDC2, NPHS1, KREMEN1, TJAP1, SPMAP1, PRPF6, SUPT6H, POLR1D, C12orf60,
STXBP4, DYNLT4, ADAMTS15, SLC24A3, ATP11C, ATP2C1, SPATA24, SPATA31G1, AKNAD1

Low expression (628):
MPL IGSF3 KLK5 SERPINE1 NDUFA8 SOAT2 TMEM178A TEX12 WDR73 NDST4 SOX6 ZBTB18 ABLIM2 CABP7 KCNC4 NPTX1 GCGR TIGD5 ZDHHC13 SYNE4 MST1R NUFIP2 LRRC66 PGGHG PLCZ1
ANO9 FANCD2 L3MBTL4 UNC5A SHROOM2 CD22 NFIB POLD3 OTUD6B INTS7 IPMK AGTR1 LRRC4C STAT4 SMIM7 DEPDC1 MTHFD2 PFKFB3 RNF139 FBXW5 CIP2A CAMK2G FANCA PSMD10 SYN3
COL6A1 LYSMD2 GSE1 TOR1B AP3S1 WASHC1 POMT1 WDR18 ADRA1A SOCS5 JAML TMEM9B APLNR POLR2G ZBTB39 C8orf33 DPF2 SLC39A6 ELMOD1 PENK SPNS2 NRAP CSRNP2 PRMT9 IGFBP6
MTF1 TNFSF12 DLX2 SLC19A2 ABTB2 SLC28A2 HPCA IRF4 TBC1D30 PPP1R7 MANEA GADD45A ABHD11 FBXO46 LEFTY1 EXOC7 WDR62 OR4B1 RAX TCF23 ATP6V1B2 DEF6 TFEC PIK3R1 NFKBIZ
UBASH3B UGP2 PBX2 SLC9A5 TOMM40 MPPE1 LENEP BCL7B UPK1A MMP19 GCM1 GLDN PCP2 CDH9 RBCK1 IGHMBP2 EGLN2 IAPP CHST15 PIEZO2 GINS4 KIFC1 ACP3 MAPK14 SLC27A2
PHACTR1 ACKR1 LIN28A IRAK1 RCAN1 SSBP2 SLC32A1 KCNV2 MLEC GABRP GPR141 NUDT22 UBE2V1 TMEM218 EFNA3 TNFRSF12A POU4F3 MED9 GPR85 STK3 SPATA19 FRG1 ILF2 LYSET REN
RNPEPL1 ADCY3 DMGDH MSRB2 CENPQ HMOX1 DPPA5 CYGB MEGF10 PIN4 FUNDC1 HMOX2 HLA-A ZNF467 MTERF2 ENDOV NCAM2 CYTH1 ARHGAP15 CHODL ZNF24 COL4A2 SF3B3 GOLGA7B SAMD4B
MCM3AP RBM46 TRNAU1AP DACH1 CCDC126 HTRA4 LAMP5 PPP2CA PCDHB14 PLXND1 MBNL3 SCG3 PPP2R3C CAMP MFAP5 NCK1 TBP GAD1 OSR1 LIFR XPA VGLL4 ALKBH5 FAM168B CLIP4
TSLIG3A SEPTIN1 FKBP5 TAX1BP1 PAPOLA KRT4 TRAPPC2 YJU2B RYR2 SIAH3 NDRG3 ZFYVE26 ZNF638 DNAJC12 PFKFB4 NGEF SRGAP3 FIGNL1 MAP7D3 FBXO2 MFAP1 ACTA1 C5AR2 FAM135B PXN
RFK C1QBP DCP2 MARK1 TMEM11 MIB1 RALGAPA2 TNPO1 PNKD DPYSL4 YTHDF2 RPTN GMFB ARFRP1 HAUS7 SIGLEC9 CRY1 FAM78A HTR3B DMRTB1 LYST NAPRT STK24 HSPA14 NEGR1
PLPPR5 CCNB2 SLC9B1 MSTN SDCBP CBY2 ARPP19 GRIPAP1 CSTF2T POLE4 ZNF426 SIGMAR1 SYAP1 NABP1 ZDHHC20 PRSS12 HTRA1 MBD3 PTPRK SGCA ARNT2 PKIG NNMT LSM4 CCR1
STN1 CD164 CRHR1 GHSR MMS22L AP4B1 INSR GLIS2 HEATR5A MDGA1 TRIML1 CA13 S100A14 RNF185 SLC26A6 NDUFA12 INPP5F NEK2 LARP7 CLDND1 ACTC1 MAPRE1 HES6 OR51F2 IL13
FAM228A TTLL4 RRP36 TMPRSS11D SCAMP3 DNAJB14 WDR27 ARHGAP22 DNAJB12 MOB1B SSC4D AGFG2 DTD2 UBE2E2 BCDIN3D LXN ABCA8 DDRGK1 ZNF567 FOXP3 COX16 NLRP3 ZNF777 IRF9 LGSN
TRH PTGIR PAWR DLGAP2 SEPTIN6 AFDN TOMM70 ADGRL2 CREM PP2D1 POMK FBXL21P PLA2G2C LAMTOR1 RNF157 PLA2G2D PPHLN1 OTOF DTX3L NAA10 PSKH1 C1RL CRIP3 DOK4 TMEM86B
FNDC10 TTC23 TMX4 TMUB1 SKAP2 MAPRE3 TMPRSS6 ABCB6 BTF3L4 APOA4 NXPH3 LCA5L SERPINA3 CEP41 XK EPB41L1 ARL11 PI15 SPEF2 ABCB9 C2orf80 RHOQ OVCA2 TMEM59L HSPB2
MEPCE HOXC8 TMEM140 ACO2 PRR14L AP1G2 KLHL1 PHOSPHO1 ADCY2 SAMD4A MAML3 COXFA4L3 CNIH1 LRP11 PLAC8L1 FLAD1 SCARF2 GALNT11 ACTR3 ENPP1 SERPINI1 SERINC4 VPS37B TTLL12 LDOC1
IGF2BP3 TBC1D12 GAD2 RAB2A TEN1 SLC30A10 CD164L2 LRCH4 PPA1 SP7 MCEMP1 DCAF17 CHCHD5 EFR3A GTF2H2 RND3 DMRT1 FGB KCNA7 NOC2L ZC3HC1 PGM2 SMG5 SOCS4 BRICD5
CYTH4 CDV3 SYT2 GFRA4 SLC26A8 CNGA2 CSNK1D RPS6KA6 PRSS41 ARHGEF19 TP63 CD2 KIAA1217 ARL8B NUMB RBM22 CCDC63 APLP1 CHAD ZG16 VAMP1 ERBB4 LDLRAP1 GEMIN8 PRELID3A
KCNAB3 HERPUD2 NUMA1 GFY TNFRSF11B CYBC1 AUNIP OR51A7 ING4 FHL2 MCRIP2 SECISBP2 CD3E SCNN1B KPNA1 DNAJC19 C2CD4A DMWD SVIP PDZK1 ABHD16A GUK1 INSM2 TRIB2 PSMD7
PRKCI FUT2 LRRC61 KCNK2 SOX30 CTSE DIO3 CCL2 PTPMT1 NKAP SHISA5 RIOK1 DCUN1D4 BRD8 MUC6 MRPS6 LHX4 TM4SF4 MEGF8 KLHL42 LRRIQ4 GALK1 PLLP FMC1 ARL1
DDX4 ATP6V1C1 KIT MYLK4 ZFAND2B CNIH2 LRRN4CL LCLAT1 DLG2 PDIK1L GLS2 RPS12 COL23A1 CNTLN INHBA PDGFB PABPC4 LRRN4 TSC22D1 ARRDC2 RASA3 SOX14 C1orf21 AZGP1 RAPGEF4
DHX34 CCN3 CAPN9 SNRPB2 SLC22A13 SRP54 G0S2 CCN2 MRPL46 LOC100129361 SOST RGS18 TCERG1 LGALS4 CCPG1 PELI2 FAM162A GDF7 PRKAA2 ITPKC KRT27 PCDH20 PELP1 SLC7A14 SGCZ
PARM1 GPX6 THRSP SIX1 CCDC33 ASB12 NFIA BMX MEI1 PDIA3 SST FAABTP CCDC127 PTPRA DMBX1 PILRB CD8A ITFG1 SNX4 SAMD15 KRT39 BEAN1 ODR4 CBX3 RUSF1
G2E3 TIMM44 ITIH1 FUT1 ZNF217 DHCR7 SPRED1 RBBP8 CNDP2 B9D2 CELA2A SLC7A6 WASF3 ZNF583 ADAM11 PHYHIPL ATP6V1D TST NOBOX SLITRK1 ALKBH6 SMARCAL1 FBXL8 AGK TMA16
ADAMTSL5 CDK2AP1 CHRD ZFYVE9 MAP7 RARA TMEM65 SYTL1 BEST2 ADRA2A CDKN2AIP C1orf56 ASPHD2 APOB MCM5 SGCD PKP3 TRA2A ERLIN2 PCDHGC5 VDAC3 TEX2 MTMR9 NEUROD6 MRPL18
TMEM26 POC5 CAVIN2
